GO term: long-chain fatty acyl-CoA oxidase activity
Species: Gallus gallus
Database: Gene Ontology annotations
Description: Catalysis of the reaction: a long-chain 2,3-saturated fatty acyl-CoA + O2 = a long-chain (2E)-enoyl-CoA + H2O2.
Identifier: GO:0120524
Parent terms: is a acyl-CoA oxidase activity
Aspect: molecular function
Evidence codes: IBA biological aspect of ancestor; IEA electronic annotation

Genes annotated directly (3):
- ACAA1 (acetyl-CoA acyltransferase 1): enables, IEA
- ACOX1 (acyl-CoA oxidase 1): enables, IBA
- ACOX2 (acyl-CoA oxidase 2): enables, IBA
